smooth muscle cell proliferation
Mus musculus, miEAA, miRPathDB GO Biological process mature

microRNAs (2):
mmu-miR-2861, mmu-miR-33-5p
